Organism: Saccharomyces cerevisiae S288C
Source: Saccharomyces Genome Database phenotype annotations

Genes whose perturbation gives this phenotype (9):
- GCN4 (amino acid starvation-responsive transcription factor GCN4): null, classical genetics PMID:7523855
- TRP1 (phosphoribosylanthranilate isomerase TRP1): overexpression, classical genetics PMID:7687745
- CNA1 (calcineurin catalytic subunit A): unspecified, classical genetics, identified in a CsA-FK506-sensitive strain PMID:7540976
- TAT2 (aromatic amino acid transmembrane transporter TAT2): overexpression, classical genetics PMID:7687745
- TAT1 (amino acid transporter TAT1): overexpression, classical genetics PMID:7687745; null, classical genetics PMID:7523855
- FPR1 (peptidylprolyl isomerase FPR1): overexpression, classical genetics, diploid strain PMID:1705713; null, homozygous diploid PMID:1705713
- ESS1 (peptidylprolyl isomerase ESS1): null, classical genetics PMID:11708797
- FKS1 (1,3-beta-D-glucan synthase): activation, classical genetics, FK506 resistant relative to wt PMID:36949198; activation, classical genetics, increased resistance to FK506 relative to wt with increased in vitro catalytic activity PMID:36949198
- SSB1 (Hsp70 family ATPase SSB1): overexpression, classical genetics PMID:7687745

Phenotype: resistance to chemicals: increased (tacrolimus)
Parent terms: is a resistance to chemicals: increased
